# Atrophy, Muscular, Spinobulbar

Organism: Homo sapiens
Source: Enrichr library DisGeNET
Set type: genes associated with a disease
Resource: https://www.disgenet.org

Genes (14):
- ATXN1 (ataxin 1)
- ATXN3 (ataxin 3)
- AR (androgen receptor)
- IGF1 (insulin like growth factor 1)
- SQSTM1 (sequestosome 1)
- HTT (huntingtin)
- COX5B (cytochrome c oxidase subunit 5B)
- CEBPD (CCAAT enhancer binding protein delta)
- AFF2 (ALF transcription elongation factor 2)
- FXN (frataxin)
- SOD1 (superoxide dismutase 1)
- ZKSCAN3 (zinc finger with KRAB and SCAN domains 3)
- TFEB (transcription factor EB)
- DNAJB2 (DnaJ heat shock protein family (Hsp40) member B2)
